# RNA polymerase III assembly

Organism: Candida albicans SC5314
Source: Gene Ontology annotations
Aspect: biological process
Evidence codes: IBA biological aspect of ancestor

The aggregation, arrangement and bonding together of a set of components to form the eukaryotic RNA polymerase III complex.

Genes annotated directly (1):
- GIM5 (Gim5p): involved in, IBA

Identifier: GO:1990115
Synonyms: DNA-directed RNA polymerase III complex assembly; RNA Polymerase III complex assembly
Parent terms: is a protein-containing complex assembly
